Organism: Homo sapiens
Source: ChEA3 tissue library, upper GI
Content: genes co-expressed with the factor in samples of this tissue

Co-expressed genes (300):
KIT, HLF, PCDHAC2, MICAL2, PTTG1IP, ATP10A, LBH, AKR1C4, CH25H, OR7E162P, TES, WDR1, CLIC4, RP11-356M20.1, TRIM62, BNIP3P33, AP000662.9, ETV6, HSPB8, SETP2, C3orf36, TXNL4B, RP11-408E1.1, LRP10, GSN,
RETREG3, ADCY5, FBXO32, ANXA7, XCL1, TMPOP2, CCDC69, FTOP1, CYP2T1P, CNN1, PER1, NIBAN1, PPP1R12C, PRUNE2, ADCYAP1R1, ITGB5, TLN1, PALLD, KLF16, RNF10, TXNRD1, GDNF, KIF26B, FAM20B, MICAL1,
DUSP3, SORBS1, OR2W3, MYO5B, RP11-571F15.2, HSPB7, RP11-829H16.2, NTN1, ZNF534, MGLL, RP11-409K15.1, FKBP5, CDC20P1, TNS1, CACNA1H, RBPMS, MKNK2, IRAG1, FLNC, GPX3, FSTL3, CTC-435M10.3, GPAT4, LRRC8A, CSRP1,
HCN4, TPM1, SYNPO2, SVIL, C1QTNF1, FNDC4, SQSTM1, MAOA, DSTN, DOCK11, RHOF, AC013461.1, SH3D19, CTDP1, GOLGA8O, RP11-545A16.3, LPP, CHRDL1, OR2I1, PTP4A3, ZNF730, SAMHD1, MXRA7, CH507-236L23.2, CH507-338C24.2,
TBC1D9B, PXDC1, TNIP1, RP1-6P5.2, ANP32BP3, ICAM1, CACNA1C, TACC1, ITGA7, GPRC5A, SART1, TIMP3, RP11-763B22.11, CTNNA1, RP1-102G20.4, TUBB6, USP12, BMAL1, BANF2, BTBD18, SLC24A3, HLA-B, DAAM2, MTND3P22, HLA-C,
RP4-673D20.6, AMOTL1, ITGA5, TMOD1, HTR1E, LAMB2, TAGLN, AREL1, CRIM1, TCN2, TPM2, IGKV1OR-2, HLA-A, ARRDC4, B2M, MYH11, STRN4, MSRB3, GPR88, CDKN1A, JPH2, TGIF2P1, TPBG, CLDN23, ANXA3,
SOD3, MROH3P, RP5-1022E24.6, PMEPA1, PDCD1LG2, PPP1CB, MYOC, NRP2, DNAJB5, SERPINE1, CNOT7P2, ASB5, CDKN2B, KCNMA1, WWTR1, TMEM252, ZNF8-ERVK3-1, MAP4, MTCYBP4, NTS, TMBIM1, DIRC3, CTB-88F18.3, TXNDC2, RP4-665N4.4,
SUCLA2P1, TM4SF1, GBP2, WFDC10B, RASL12, IL32, NPM1P18, PVR, PCDHB16, CAVIN1, ERGIC1, TGFBR3, NPPB, SCRT2, TMTC1, ABCC1, PIEZO1, ZBTB16, ZSWIM4, TRIM40, TMEM47, AC013264.1, SPTBN4, CORO1C, HLA-F,
PSAP, RASSF3, SERPINB2, ANTXR2, EVC2, ALG5, WSCD2, MYZAP, KPNA7, LTBP2, ALDH1A2, ATG9A, RPS6KA2, ARL6, AGAP2, RP11-958N24.1, CCN5, NACC2, RAB5B, EZR, PKD1, HSPG2, MYLK, TAAR1, AQP1,
FGL2, RP11-213G2.5, IQSEC1, C11orf91, PLA2G7, GAST, PBXIP1, MYO1C, PIK3R1, RP11-123M21.2, CBX7, SERPINA3, SPOCK1, CDH23, NCKAP1, MBOAT4, SSTR3, FLNA, ACTN4, PYGB, NIPAL4, DMPK, RP11-47G11.2, CADPS2, FLII,
EPHA6, PIP5K1C, DUTP1, TNIP3, XXBAC-B476C20.10, MDH1B, AC098614.1, RP11-536C10.20, ATP6V0E1P2, LRRC4B, HLA-V, OSMR, EVA1C, SORBS2, CYP4B1, PPP1R12B, TSPAN1, TRAK1, GKN1, CASR, AOC3, PPIL6, PRKAA2, RP5-901A4.4, KLF11,
MIB2, PIK3IP1, RPL29P7, CSNK1A1P1, INMT, PITPNM3, LAMC2, SYDE2, PCSK7, ZFP57, EHBP1L1, STX2, SLCO2A1, DTNA, RASGRP2, PRKCB, FHL1, GSTA9P, RP11-356O24.1, PURA, MTUS2, SLC20A2, NT5DC3, RP11-393N4.2, ATP5PBP5

Transcription factor: STAT5A (signal transducer and activator of transcription 5A)
